rab1a
Homo sapiens, Harmonizome dataset GeneRIF Biological Term Annotations

RAB1A, member RAS oncogene family. This gene encodes a member of the Ras superfamily of GTPases. Members of the gene family cycle between inactive GDP-bound and active GTP-bound forms. This small GTPase controls vesicle traffic from the endoplasmic reticulum to the Golgi apparatus. Multiple alternatively spliced transcript variants have been identified for this gene which encode different protein isoforms. [provided by RefSeq, Oct 2008] (NCBI Entrez Gene Database, 5861)

Set type: biological term
Association: gene-biological term associations from literature-supported statements describing functions of genes
Measurement: association by literature curation

Genes (5):
HECTD2, ITGB1, MIR221, RAB1A, RAB5A
